GO Molecular Function 2018
Organism: Danio rerio
Source: FishEnrichr
Each entry lists genes annotated to a Gene Ontology molecular function.

agpat3, agpat2, agpat5, agpat4, dgat1a, dgat1b, lpgat1 (acylglycerol O-acyltransferase activity (GO:0016411))
agpat3, agpat2, agpat5, agpat4, lpgat1 (lysophosphatidic acid acyltransferase activity (GO:0042171))
wdr93, ndufs7, ndufs1, ndufs4, ndufv2 (NADH dehydrogenase (quinone) activity (GO:0050136))
grm1a, grm1b, gria2a, grm5a, grm5b (postsynaptic neurotransmitter receptor activity (GO:0098960))
gpr171, LOC793750, gpr34b, ptafr, p2ry12, p2ry13 (G-protein coupled nucleotide receptor activity (GO:0001608))
pop7, tsen2, si:dkeyp-33b5, rpp30, pop4, rpp21, pop1, tsen34 (tRNA-specific ribonuclease activity (GO:0004549))
nadsyn1, cad, cps1, gatb, gmps, asns, asnsd1 (carbon-nitrogen ligase activity, with glutamine as amido-N-donor (GO:0016884))
slc19a2, slc38a3b, slc38a7, slc19a3b, slc38a3a (azole transmembrane transporter activity (GO:1901474))
magt1, rpn2, rpn1, tusc3, stt3b, ddost (oligosaccharyl transferase activity (GO:0004576))
tatdn1, si:ch1073-385f13, dclre1b, pold1, dclre1c, dclre1a, mgme1, si:ch1073-296i8 (exodeoxyribonuclease activity, producing 5'-phosphomonoesters (GO:0016895))
per2, per3, per1b, per1a, nr1d2a, rorc, roraa, rorab (transcription cofactor binding (GO:0001221))
zgc:66484, pipox, si:dkey-275b16, smox, paox1 (oxidoreductase activity, acting on the CH-NH group of donors, oxygen as acceptor (GO:0016647))
apex2, zgc:110269, apex1, exo1, fen1 (double-stranded DNA exodeoxyribonuclease activity (GO:0008309))
slc15a1b, slc15a1a, slc15a4, sec61a1b, sec61a1a, slc15a2, si:ch211-190o6 (peptide transmembrane transporter activity (GO:1904680))
mthfd2, mthfd2l, mthfd1l, mthfd1a, mthfd1b (cyclohydrolase activity (GO:0019238))
slc13a5b, slc13a5a, slc13a1, slc13a4, slc13a3 (tricarboxylic acid transmembrane transporter activity (GO:0015142))
taar19t, adrb1, adrb3a, adrb2a, adrb3b, adrb2b (beta-adrenergic receptor activity (GO:0004939))
slc15a1b, slc15a1a, slc15a4, slc15a2, si:ch211-190o6 (proton-dependent peptide secondary active transmembrane transporter activity (GO:0022897))
prkar2ab, prkar1aa, prkar2aa, prkar1ab, prkar1b (3',5'-cyclic-nucleotide phosphodiesterase activity (GO:0004114))
shc3, shc2, shc1, cpne3, cblb, cblc, cbl (protein tyrosine kinase binding (GO:1990782))
